Organism: Homo sapiens
Source: Harmonizome dataset HPO Gene-Disease Associations
Set type: phenotype
Association: gene-phenotype associations by mapping disease genes to disease phenotypes
Measurement: association by data aggregation

Genes (12):
AGT, ALPL, ACE, REN, CYP2R1, PEX1, AGTR1, SLC34A3, SETBP1, VDR, CYP27B1, MSX2

Gene list: widely patent fontanelles and sutures
An abnormally increased width of the cranial fontanelles and sutures. (Human Phenotype Ontology, HP_0004492)
Link: http://compbio.charite.de/hpoweb/showterm?id=HP:0004492
